Relations of Homo sapiens IL11 in curated interaction databases, through Pathway Commons

IL11 interacts with AR (BIND) [PMID 16137620]; ATF2 (BIND) [PMID 15546613]; BLVRA (BIND) [PMID 16137620]; CALM1 (BioGRID) [PMID 26726132]; CALM2 (BioGRID) [PMID 26726132]; CALM3 (BioGRID) [PMID 26726132]; CARM1 (BIND) [PMID 16137620]; CDC6 (BIND) [PMID 16109380]; CLDN11 (BIND) [PMID 15924147]; CREBBP (BIND) [PMID 15829968]; CTNNB1 (BIND) [PMID 15829968]; E2F4 (BIND) [PMID 11799067, 15525513, 15782160]; EP300 (BIND) [PMID 16137620]; FOS (BioGRID) [PMID 23549086]; HIF1A (BioGRID) [PMID 23549086]; HMGA1 (BIND) [PMID 15924147]; IL11RA (IntAct/DIP/HPRD) [PMID 7670098, 8940087, 10504396, 26551460]; IL6ST (DIP/HPRD) [PMID 8360477, 10504396]; JUN (BIND) [PMID 15546613]; KAT5 (BIND) [PMID 15829968]; MAGEA11 (IntAct/BioGRID/HPRD) [PMID 16189514, 25416956, 32296183]; MBD3 (BIND) [PMID 14633992]; MCM5 (BIND) [PMID 16109380]; MECP2 (BIND) [PMID 14633992]; MED1 (BIND) [PMID 16137620].
IL11 interacts with NCOA1 (BIND) [PMID 16137620]; NCOA2 (BIND) [PMID 16137620]; NCOA3 (BIND) [PMID 16137620]; ORC1 (BIND) [PMID 16109380]; ORC2 (BIND) [PMID 15910003, 16109380]; ORC4 (BIND) [PMID 16109380]; POLR2A (BIND) [PMID 15899964]; RBL2 (BIND) [PMID 15525513]; RUVBL1 (BIND) [PMID 15829968]; S100A1 (BioGRID) [PMID 34933172]; S100A6 (BioGRID) [PMID 34933172]; S100B (BioGRID) [PMID 26726132, 34933172]; S100P (IntAct/BioGRID) [PMID 26551460, 26726132, 34933172]; SERPINB13 (BIND) [PMID 15829968]; SP1 (BIND) [PMID 15838506]; TAF1 (BIND) [PMID 15899964, 15988478]; TBP (BIND) [PMID 16137620]; TP53 (BIND) [PMID 16009130]; TP73 (BIND) [PMID 15893728]; TRIM25 (BioGRID) [PMID 29117863]; UBQLN2 (IntAct/BioGRID) [PMID 32296183]; XRCC5 (BIND) [PMID 15910003].